CELASTROL
Homo sapiens, DGIdb

Targets (5):
- HSP90AA1 (heat shock protein 90 alpha family class A member 1): DTC
- HSP90AB1 (heat shock protein 90 alpha family class B member 1): DTC
- IL1B (interleukin 1 beta): TTD
- RGS17 (regulator of G protein signaling 17): inhibitor; GuideToPharmacology
- TNF (tumor necrosis factor): TTD
